Gene set: SLC7A11-AS1
Species: Homo sapiens
Database: Enrichr library lncHUB lncRNA Co-Expression
Set type: genes whose expression correlates most with the named gene across public RNA-seq samples
Resource: https://amp.pharm.mssm.edu/lnchub/

Genes (100):
TAS2R31, NAA25, TAS2R30, GCLM, EVI5, OR52E5, WNT5A, LRP8, LIN7C, B3GALNT2, TXNRD1, ZC3HAV1L, ENTPD7, ATP2A2, SOST, HAPSTR1, MAFG, KPNA1, GCLC, DGKH, GAN, LCOR, SELENOI, MMS22L, SLC7A11,
TAS2R50, SENP5, SACK1B, ASPH, PRSS48, OR52E8, MTX3, OR52E6, LRP12, KIAA0319, TP63, G6PD, CLDN20, MAP3K2, TNPO1, TYW5, AGO2, ME1, ACTR3, ASXL2, PCYT1A, ABCC1, TRIM16, H2BC14, TAS2R19,
TMTC3, OR52E4, QSER1, UBXN7, AKR1B10, KPNA4, RAB10, OR52N1, AKR1C1, DST, NAMPT, NF1, SRXN1, CHORDC1, GPC1, TAS2R13, RC3H2, AGFG1, ADAM23, ZNF280C, ATR, CYP4F11, AFG2A, ZNF746, PTBP3,
CCDC190, RNF217, LRRC58, METTL8, PAK2, PGD, RICTOR, ZNF460, ACAP2, ARHGAP5, ADH7, POMK, OCLM, SPAST, GNA13, OPA1, MAPK6, ATXN3L, DIP2B, CEP97, DHX36, TRIM16L, ADAM17, STRN, NSUN3
